Organism: Homo sapiens
Source: KEA3, PhosphoSitePlus 2021 library
Content: substrates from PhosphoSitePlus

Substrates (6):
- ALOX5 (arachidonate 5-lipoxygenase)
- IKBKG (inhibitor of nuclear factor kappa B kinase regulatory subunit gamma)
- NFE2L2 (NFE2 like bZIP transcription factor 2)
- PTK2 (protein tyrosine kinase 2)
- RIPK2 (receptor interacting serine/threonine kinase 2)
- TBK1 (TANK binding kinase 1)

Kinase: FGR (FGR proto-oncogene, Src family tyrosine kinase)
